Organism: Homo sapiens
Source: Harmonizome dataset TargetScan Predicted Nonconserved microRNA Targets
Set type: microRNA
Association: target gene-microRNA associations predicted using nonconserved miRNA seed sequences
Measurement: association by computational motif search

Genes (183):
UCHL5, ADGRF2P, ASPH, FAM24A, PBLD, SLC38A11, TMSB4Y, ZNF230, ZNF721, ACTC1, SLC52A1, FAAH2, TCFL5, SLC25A16, MAGEC2, GPBP1L1, ZFAND1, NAT8B, MTFMT, COX20, SLC25A45, TMEM267, TRIP13, CABS1, PPM1D,
SCD5, HES2, IBSP, SLC6A17, IRF1, MFF, IL33R, MMP10, ANP32E, KLK12, SGPP1, MKRN2, CHKA, CHM, PGBD2, PDE1A, CCDC89, PRR27, MMAA, SMIM5, GLUL, PSMD5, PRSS12, RAPGEF3, AADACL3,
GAA, RNF187, S1PR3, PTGFR, CDKL4, MSR1, SLC39A8, DEUP1, PAPSS2, OSGIN2, BTLA, GHSR, SLC5A12, HBS1L, LOC100130705, SLC10A7, ME1, PGAM4, PAXIP1, BPHL, CDH10, P2RY13, CCDC186, ZNF595, LRRC1,
SYNPO2, TRIM6, DLGAP2, KIAA0825, TNFRSF13B, CRHBP, LRRC8D, DPY30, TMEM74, KLRF1, TM2D2, TRIP11, SLC11A2, MPZL2, VASH2, ACADL, AIDA, SNX18, EMB, LRRC38, LRP1B, MRPL17, ANO3, ZBED8, ESCO1,
TSTD2, STEAP2, IL36B, ZNF492, CHD2, YIPF4, PTPN22, GHR, ASB5, NRAS, FHL2, CCR9, TRIM36, CNDP1, XG, CTCFL, CXCL5, AXDND1, TRHDE, MRS2, CETN1, NOM1, RASAL2, ZNF17, RPL22L1,
TENT5A, SLC39A12, SYPL1, SVIP, PRAMEF1, ZNF264, TENM1, ARFGEF1, SMIM43, MAST3, RNF2, KATNIP, MOAP1, GOLGA8A, GOLGA8B, MED19, PCSK6, RSRC1, SMU1, MAML3, TESK1, DMRTC1, ZNF530, TMEM154, EDRF1,
VPS36, ODAPH, TRIM33, SNTB1, TYW2, C7orf25, YWHAZ, RPE65, DMRTC1B, TMPRSS11B, CES5A, IFIT2, GPD2, TMOD2, HNMT, VDAC2, DYNLT5, CNKSR2, OR51E1, CLEC3A, DMRT1, KRT71, AMACR, CCDC144A, NPTX1,
SLITRK5, ZNF805, ZNF804A, COL11A1, EID2B, ZNF813, ARHGAP24, SLC5A7

Gene list: hsa-miR-92b
microRNA 92b. microRNAs (miRNAs) are short (20-24 nt) non-coding RNAs that are involved in post-transcriptional regulation of gene expression in multicellular organisms by affecting both the stability and translation of mRNAs. miRNAs are transcribed by RNA polymerase II as part of capped and polyadenylated primary transcripts (pri-miRNAs) that can be either protein-coding or non-coding. The primary transcript is cleaved by the Drosha ribonuclease III enzyme to produce an approximately 70-nt stem-loop precursor miRNA (pre-miRNA), which is further cleaved by the cytoplasmic Dicer ribonuclease to generate the mature miRNA and antisense miRNA star (miRNA*) products. The mature miRNA is incorporated into a RNA-induced silencing complex (RISC), which recognizes target mRNAs through imperfect base pairing with the miRNA and most commonly results in translational inhibition or destabilization of the target mRNA. The RefSeq represents the predicted microRNA stem-loop. [provided by RefSeq, Sep 2009] (NCBI Entrez Gene Database, 693235)
Link: http://www.targetscan.org/cgi-bin/targetscan/vert_70/targetscan.cgi?mirg=hsa-miR-92b
